# VAX1 (ventral anterior homeobox 1)

Organism: Homo sapiens
Source: ChEA3 tissue library, pancreas
Content: genes co-expressed with the factor in samples of this tissue

Co-expressed genes (300):
HMX2, FOXO1B, RP11-126O22.1, PRR35, HOXC12, PAF1, HMX3, FBXO17, MED29, TIMM50, RP1-302G2.5, SUPT5H, PSMC4, ESX1, AKT2, HOXC10, TBX1, H3P4, CTB-14A14.2, CYB5R2, B4GALNT1, KIF25, CTPS1, HOXC13, CEND1,
DDX43, MCOLN2, RP11-145E5.5, SAMD4B, HHIPL2, ZNHIT6, FBL, GRK1, TMEM278, ZNF780B, TPX2, RP11-71B7.1, POLR1E, HOXC11, BARX1, SMIM45, FBXO27, SLC10A4, CABYR, ZNF780A, CARD18, ATF5, RBM24, OR2AG2, DLX2,
KHSRPP1, PAX2, RGS20, MRPS12, EIF3K, CLTA, KCNQ5, RP11-561N12.5, LA16C-60H5.7, UBE2S, PRAME, RP11-501C14.7, TP53TG3B, CGAS, HTR1B, CIMAP1D, ZNF878, MYBL1, ATP8B3, PITX3, HERC4, CCT6A, AVPR2, TYMS, MELK,
SLC35F2, RRM2, TCAM1P, OOEP, CDCA5, SATB2, DDIAS, CEP55, RPS16, RP11-146E13.5, RPSAP65, ELOVL2, GRHPR, CCDC63, CSH2, EIF4G2, RP11-55J15.2, ALYREF, KIF4A, DRAP1, ARHGAP11A, PRR23A, NFKBIB, RFLNB, SPAG5,
RP11-125H8.1, NEU4, ACP7, GNA12, TP53TG3C, ARHGAP29, RP11-126O22.7, MED15P5, ALX4, BIRC5, ANKRD63, RP11-126O22.11, RACGAP1, CENPI, NXN, NUP98, U2AF2, ASCC1, LRFN1, RPL29P23, RP11-126O22.10, SH2D5, CA8, ZNF546, CIP2A,
ELMOD1, NRIP3, RP11-38J22.2, RRS1, RP11-494O16.3, PLEKHG2, RUMY2, CYP26C1, SNX18P7, TRIM6, RP11-126O22.2, SEC23IP, CDC7, EIF3B, RP11-250H24.2, NIPA1, CRIPTOP7, QTRT2, RPS6P8, GBX2, TTPA, NEU3, ACOT12, NETO2, KRR1,
KIF23, LRRC8C, EID2, PGAM1, PRIM2, WDR76, CEP85, RBFA, RP11-564D11.3, KCTD1, DLX3, FBXO10, CTD-2006C1.10, CHORDC1, OSTM1, NSUN2, BTG4, KCNJ5-AS1, PABIR2, CROCCP1, CTD-2561J22.3, RP11-496I2.5, ERCC6L, RP11-381E24.4, CBX3,
BNIP3P11, CBL, MT1L, KRT32, ZNF695, RP11-126O22.9, ANLN, NRG2, PRC1, HOXB7, HOXC6, ITPRIPL1, DNAJC9, CNTROB, RP11-126O22.3, DPY19L2P1, SPDL1, AC013461.1, HSF2BP, BUB1B, HAPLN3, PLK1, RUMY4, SLFNL1, CDCA8,
MCM8, EPB41L2, RP11-126O22.8, BUB1, RTKN2, SGO2, GNG13, CCP110, CHEK1, INHBB, BUB3, MFGE8, SARS2, CEP20, RP11-243J16.8, HSPA8, RP11-561N12.6, CENPO, HJURP, SPMIP11, KPNB1, NF2, MRTO4, ZNF239, GPIHBP1,
IL31RA, DLL3, CHRNA10, C12orf56, CRYAA, PGAM5, KCTD5, EIF3EP1, RP11-834C11.12, RUMY1, CCNP, HASPIN, MAMSTR, TP53TG3, TRIP13, ADORA2B, BRME1, GINS1, FKBP1A, AC091180.1, SLC29A1, DEPDC1, ZNF215, OVOL3, PTPN14,
RIC8A, LRRC14B, CENPA, CFL1, ARL6IP1, CDC20, RBMXL2, ANKRD20A10P, NCAPH, ECT2, LRRC46, ARHGAP19, MICB, OR1F2P, ETV5, RP1-85D24.1, LLNLR-304A6.2, GARIN2, GOLM2P1, UBE2M, CHD5, OIP5, RET, DPY19L2P5, FZD9,
C10orf90, EIF4G1, FHL2, DPF2, CCT5, OTUB2, CARS1, LA16C-349E11.1, TXNDC2, ZIC2, RP11-686D22.3, MRGBP, POLA2, HYLS1, GAREM2, MERTK, AC008427.2, TTC9B, CENPVL1, RP11-141O19.1, RP11-679I18.4, GATA2, DPF1, RPL7P3, WDR62
